Organism: Mus musculus
Source: miEAA, GO Annotations indirect mature

microRNAs (17):
mmu-miR-10b-5p mmu-miR-7b-5p mmu-miR-3473a mmu-miR-465c-5p mmu-miR-30e-5p mmu-miR-451a mmu-miR-34b-5p mmu-miR-465a-5p mmu-miR-541-5p mmu-miR-149-5p mmu-miR-882 mmu-miR-301b-3p mmu-miR-24-3p mmu-miR-185-5p mmu-miR-465b-5p mmu-miR-466l-3p mmu-miR-10a-5p

microRNA set: histone H3 methyltransferase activity (GO:0140938)
